# PD128087

Organism: Homo sapiens
Source: Probes & Drugs

Targets (12):
- TXK (TXK tyrosine kinase): biochemical pActivity 8.6
- RET (ret proto-oncogene): biochemical pActivity 7.69
- BMX (BMX non-receptor tyrosine kinase): biochemical pActivity 6.76
- ITK (IL2 inducible T cell kinase): biochemical pActivity 7.82
- TEC (tec protein tyrosine kinase): biochemical pActivity 8.85
- ERBB2 (erb-b2 receptor tyrosine kinase 2): biochemical pActivity 7.63
- BLK (BLK proto-oncogene, Src family tyrosine kinase): biochemical pActivity 9.7
- BTK (Bruton tyrosine kinase): biochemical pActivity 9.4
- PDGFRB (platelet derived growth factor receptor beta): biochemical pActivity 6.67
- EGFR (epidermal growth factor receptor): biochemical pActivity 8.89
- FLT3 (fms related receptor tyrosine kinase 3): biochemical pActivity 7.26
- ERBB4 (erb-b2 receptor tyrosine kinase 4): biochemical pActivity 9.22
